Relations of Homo sapiens BRMS1L in MSigDB transcription factor motif sets, through Pathway Commons

BRMS1L has its expression controlled by E2F1; E2F4; FOXQ1; GCM1; MAZ; RB1; RREB1; SP1; TFDP1; TFDP2; ZEB1; ZHX2.